Organism: Mus musculus
Source: miEAA, TransmiR Transcription factors precursor

microRNAs (4):
mmu-mir-101c, mmu-mir-12185, mmu-mir-3072, mmu-mir-6905

microRNA set: Tbr1
